Organism: Xenopus tropicalis
Source: Alliance of Genome Resources disease annotations
Evidence codes: IEA electronic annotation

Associated genes (1):
- sv2a (synaptic vesicle glycoprotein 2A): implicated via orthology, IEA based on SV2A (Hsa)

Disease: developmental and epileptic encephalopathy 113
A developmental and epileptic encephalopathy that is characterized by severe early-onset recurrent epilepsy, which is worsened by treatment with levetiracetam and that has material basis in homozygous mutation in the SV2A gene on chromosome 1q21.
Identifier: DOID:0051085
Synonyms: DEE113
Parent terms: is a autosomal recessive disease; is a developmental and epileptic encephalopathy
